Organism: Arabidopsis thaliana
Source: Gene Ontology annotations
Aspect: molecular function
Further genes annotated only to more specific terms: 475
Evidence codes: IBA biological aspect of ancestor; IEA electronic annotation

Genes annotated directly (3):
- GSA1 (glutamate-1-semialdehyde-2,1-aminomutase): enables, IBA
- DRT102 (DNA-damage-repair/toleration protein (DRT102)): enables, IEA; IBA
- GSA2 (glutamate-1-semialdehyde 2,1-aminomutase 2): enables, IBA

Genes annotated directly: enables, IEA (23):
AT4G25900 DRT101 AOC4 DCI1 AT1G26550 AOC3 AT4G23730 ROC4 AOC1 AT5G17530 AT5G57330 AT5G14500 AT5G66530 AT5G15140 AT3G61610 AT5G52190 AOC2 AT3G01590 AT3G47800 Pnsl5 AT3G01260 AT3G17940 SETH3

GO term: isomerase activity
Catalysis of the geometric or structural changes within one molecule. Isomerase is the systematic name for any enzyme of EC class 5.
Identifier: GO:0016853
Parent terms: is a catalytic activity
Child terms with annotated genes: racemase and epimerase activity (42); cis-trans isomerase activity (66); intramolecular oxidoreductase activity (55); intramolecular transferase activity (59); intramolecular lyase activity (12); peroxynitrite isomerase activity (1); macromolecular conformation isomerase activity (266)
